hyperosmotic stress resistance: increased
Saccharomyces cerevisiae S288C, Saccharomyces Genome Database phenotype annotations

The level of resistance to high osmolarity.

Child terms with annotated genes: hyperosmotic stress resistance: increased (sodium chloride) (43); hyperosmotic stress resistance: increased (glucose) (2); hyperosmotic stress resistance: increased (D-glucitol) (2); hyperosmotic stress resistance: increased (potassium chloride) (1)

Genes whose perturbation gives this phenotype (1):
- ELM1 (serine/threonine protein kinase ELM1): overexpression, classical genetics, glucose (35%) PMID:35194654

Further genes annotated to more specific terms (48):
RRG7, MIX23, CDC45, MRPS12, TIP41, MCM7, MRX4, SCH9, TRM44, CCT6, AIM34, CHO1, PET111, UBC9, MDJ1, NPP2, RAS2, GTS1, HOC1, SPT15, YOR097C, RPL19A, PNG1, AUR1, ERV1,
PRO1, ATE1, GCN1, MSG5, STL1, SKY1, SIW14, KDX1, FZO1, HDA1, TIM18, CDS1, SWM2, YPR096C, ENA1, UBP6, COX11, TOR1, GSP1, LTV1, ALD6, VPS74, YAR1
